zymogen activation (GO:0031638)
Homo sapiens, miEAA, GO Annotations indirect mature

microRNAs (243):
hsa-miR-619-5p, hsa-miR-4436b-3p, hsa-miR-6752-3p, hsa-miR-15b-5p, hsa-miR-6733-5p, hsa-miR-1273h-5p, hsa-miR-326, hsa-miR-4525, hsa-miR-4458, hsa-miR-3689c, hsa-miR-4500, hsa-miR-6734-5p, hsa-miR-876-5p, hsa-miR-6805-5p, hsa-miR-4665-5p, hsa-miR-4710, hsa-miR-424-5p, hsa-miR-3659, hsa-miR-4658, hsa-miR-6873-5p, hsa-miR-2682-3p, hsa-miR-4311, hsa-miR-6129, hsa-miR-15a-5p, hsa-miR-608,
hsa-miR-3199, hsa-miR-4632-5p, hsa-miR-519e-3p, hsa-miR-4640-5p, hsa-miR-195-5p, hsa-miR-140-3p, hsa-miR-6838-5p, hsa-miR-361-3p, hsa-miR-6508-3p, hsa-miR-6779-5p, hsa-miR-1233-5p, hsa-miR-6778-3p, hsa-miR-4253, hsa-miR-335-5p, hsa-miR-6879-5p, hsa-miR-6127, hsa-let-7b-5p, hsa-miR-922, hsa-miR-6747-3p, hsa-miR-133b, hsa-miR-3159, hsa-miR-6791-3p, hsa-miR-6791-5p, hsa-miR-1238-5p, hsa-miR-6858-5p,
hsa-miR-5590-5p, hsa-miR-4739, hsa-miR-6825-5p, hsa-miR-4659b-5p, hsa-miR-149-3p, hsa-miR-215-5p, hsa-miR-4758-5p, hsa-miR-1285-3p, hsa-miR-4505, hsa-miR-3692-3p, hsa-miR-365b-5p, hsa-miR-6890-3p, hsa-miR-33b-3p, hsa-miR-30a-5p, hsa-miR-3611, hsa-miR-6883-5p, hsa-miR-6780a-5p, hsa-miR-6817-3p, hsa-miR-1275, hsa-miR-4740-3p, hsa-miR-8085, hsa-let-7a-5p, hsa-miR-7106-3p, hsa-let-7c-5p, hsa-miR-520f-3p,
hsa-miR-6756-5p, hsa-miR-133a-3p, hsa-miR-3686, hsa-miR-3167, hsa-miR-6133, hsa-miR-6081, hsa-miR-6764-3p, hsa-miR-152-3p, hsa-miR-526b-5p, hsa-miR-3152-5p, hsa-miR-5010-5p, hsa-miR-759, hsa-miR-3150b-3p, hsa-miR-6824-3p, hsa-miR-6804-5p, hsa-miR-518c-5p, hsa-miR-4763-3p, hsa-miR-92a-2-5p, hsa-miR-4689, hsa-miR-103a-3p, hsa-miR-6819-3p, hsa-miR-612, hsa-miR-4427, hsa-miR-3127-5p, hsa-miR-4472,
hsa-miR-216b-3p, hsa-miR-3663-3p, hsa-miR-6731-5p, hsa-miR-597-5p, hsa-miR-5006-3p, hsa-miR-515-3p, hsa-miR-6751-5p, hsa-miR-4510, hsa-miR-1226-5p, hsa-miR-181a-5p, hsa-miR-4677-5p, hsa-miR-7106-5p, hsa-miR-6739-3p, hsa-miR-3185, hsa-miR-625-5p, hsa-miR-6130, hsa-miR-7110-5p, hsa-let-7i-5p, hsa-miR-4292, hsa-miR-7151-3p, hsa-miR-4755-5p, hsa-miR-6766-5p, hsa-miR-6076, hsa-miR-3202, hsa-miR-574-5p,
hsa-miR-4726-5p, hsa-miR-330-5p, hsa-miR-6785-5p, hsa-miR-302d-5p, hsa-miR-4533, hsa-miR-4447, hsa-miR-8052, hsa-miR-6778-5p, hsa-miR-6842-5p, hsa-miR-3622a-5p, hsa-miR-30b-3p, hsa-miR-4446-5p, hsa-miR-6506-5p, hsa-miR-648, hsa-miR-4312, hsa-miR-6845-3p, hsa-miR-6799-5p, hsa-miR-4784, hsa-miR-497-5p, hsa-miR-4314, hsa-miR-501-5p, hsa-miR-6835-5p, hsa-miR-143-3p, hsa-miR-4269, hsa-miR-4659a-5p,
hsa-miR-1207-5p, hsa-miR-8055, hsa-let-7e-5p, hsa-miR-6739-5p, hsa-miR-7843-5p, hsa-miR-6758-5p, hsa-miR-4776-3p, hsa-miR-6781-3p, hsa-miR-6860, hsa-miR-98-5p, hsa-miR-3689a-3p, hsa-miR-2115-5p, hsa-miR-6797-3p, hsa-miR-4286, hsa-miR-7156-5p, hsa-miR-150-5p, hsa-miR-3689b-3p, hsa-miR-107, hsa-miR-1915-5p, hsa-miR-5787, hsa-miR-6735-5p, hsa-miR-6803-5p, hsa-miR-6834-5p, hsa-miR-302b-5p, hsa-miR-6783-5p,
hsa-miR-192-5p, hsa-miR-483-3p, hsa-miR-6089, hsa-miR-6829-3p, hsa-miR-4779, hsa-miR-6715b-5p, hsa-miR-342-3p, hsa-miR-578, hsa-miR-3927-3p, hsa-miR-6836-5p, hsa-miR-362-5p, hsa-miR-328-5p, hsa-miR-4451, hsa-miR-1302, hsa-miR-335-3p, hsa-miR-22-3p, hsa-miR-4738-5p, hsa-miR-302c-3p, hsa-miR-331-3p, hsa-miR-6715b-3p, hsa-miR-765, hsa-miR-4646-5p, hsa-miR-5189-5p, hsa-let-7g-5p, hsa-miR-6885-5p,
hsa-miR-125a-5p, hsa-miR-6831-5p, hsa-let-7f-5p, hsa-miR-4273, hsa-let-7d-5p, hsa-miR-6856-5p, hsa-miR-16-1-3p, hsa-miR-6862-5p, hsa-miR-4298, hsa-miR-1304-5p, hsa-miR-24-3p, hsa-miR-4697-3p, hsa-miR-16-5p, hsa-miR-148a-3p, hsa-miR-6877-3p, hsa-miR-6752-5p, hsa-miR-193a-3p, hsa-miR-6875-5p, hsa-miR-148b-3p, hsa-miR-670-5p, hsa-miR-6836-3p, hsa-miR-4651, hsa-miR-124-3p, hsa-miR-484, hsa-miR-500b-5p,
hsa-miR-6793-3p, hsa-miR-10a-5p, hsa-miR-145-5p, hsa-miR-3191-5p, hsa-miR-4802-3p, hsa-miR-3126-5p, hsa-miR-3153, hsa-miR-3187-5p, hsa-miR-6721-5p, hsa-miR-615-3p, hsa-miR-204-3p, hsa-miR-939-3p, hsa-miR-4438, hsa-miR-6132, hsa-miR-3192-5p, hsa-miR-365a-5p, hsa-miR-6790-5p, hsa-miR-4728-5p
